Organism: Mus musculus
Source: miEAA, miRWalk GO mature

microRNAs (6):
mmu-miR-17-5p, mmu-miR-346-5p, mmu-miR-33-5p, mmu-miR-758-3p, mmu-miR-101a-3p, mmu-miR-199a-3p

microRNA set: GO0030728 ovulation
